# TJAP1

Organism: Homo sapiens
Source: miEAA, NPInter mature

microRNAs (26):
hsa-miR-331-3p, hsa-miR-637, hsa-miR-548o-3p, hsa-miR-3118, hsa-miR-758-3p, hsa-miR-488-3p, hsa-miR-200c-3p, hsa-miR-429, hsa-miR-4271, hsa-miR-548f-3p, hsa-miR-548e-3p, hsa-miR-466, hsa-miR-323a-3p, hsa-miR-191-3p, hsa-miR-3164, hsa-miR-744-3p, hsa-miR-134-5p, hsa-miR-4275, hsa-miR-340-3p, hsa-miR-495-3p, hsa-miR-7-1-3p, hsa-miR-7-2-3p, hsa-miR-625-3p, hsa-miR-1323, hsa-miR-200b-3p,
hsa-miR-3143
